Organism: Homo sapiens
Source: Gene Ontology annotations
Aspect: biological process
Evidence codes: IEA electronic annotation; IMP mutant phenotype; ISS sequence or structural similarity

Genes annotated directly (8):
- MAP1A (microtubule associated protein 1A): involved in, ISS (occurs in hippocampal neuron; has input UniProtKB:P35436; occurs in hippocampal neuron; has input UniProtKB:Q01097); IEA
- HSPB1 (heat shock protein family B (small) member 1): involved in, IMP PMID:23728742
- RAB27B (RAB27B, member RAS oncogene family): involved in, ISS; IEA
- MAPK8IP3 (mitogen-activated protein kinase 8 interacting protein 3): involved in, ISS
- KIF5B (kinesin family member 5B): involved in, ISS
- KIF5A (kinesin family member 5A): involved in, ISS
- KIF5C (kinesin family member 5C): involved in, ISS; IEA
- DLG2 (discs large MAGUK scaffold protein 2): involved in, ISS (occurs in hippocampal neuron; has input UniProtKB:P35436; occurs in hippocampal neuron; has input UniProtKB:Q01097); IEA

Further genes annotated to more specific terms (1):
- NETO1 (neuropilin and tolloid like 1)

GO term: anterograde axonal protein transport
The directed movement of proteins along microtubules from the cell body toward the cell periphery in nerve cell axons.
Identifier: GO:0099641
Parent terms: is a anterograde axonal transport; is a axo-dendritic protein transport; is a protein localization to presynapse
Child terms with annotated genes: anterograde axonal transport of neurotransmitter receptor complex (1)
